hippocampus development
Homo sapiens, miEAA, miRPathDB GO Biological process mature

microRNAs (29):
hsa-miR-15a-5p, hsa-miR-203a-5p, hsa-miR-126-3p, hsa-miR-138-5p, hsa-miR-92a-3p, hsa-miR-205-5p, hsa-miR-186-5p, hsa-miR-31-3p, hsa-miR-105-5p, hsa-miR-214-3p, hsa-miR-125a-5p, hsa-miR-181a-5p, hsa-miR-200c-3p, hsa-miR-4746-5p, hsa-miR-32-5p, hsa-miR-221-3p, hsa-miR-203a-3p, hsa-miR-708-5p, hsa-miR-25-3p, hsa-miR-363-3p, hsa-miR-29a-3p, hsa-miR-320c, hsa-miR-195-5p, hsa-miR-106b-5p, hsa-miR-101-3p,
hsa-miR-429, hsa-miR-92b-3p, hsa-miR-200a-3p, hsa-miR-29b-3p
